Organism: Homo sapiens
Source: Harmonizome dataset PFOCR Pathway Figure Associations 2023
Set type: pathway

Genes (10):
IRF3, TBK1, IRAK4, MYD88, IRAK1, TRAF6, MAL, TLR4, TIRAP, TRAF3

Gene list: PMC2674015__F2a
Toll-like Receptors: Novel Pharmacological Targets for the Treatment of Neurological Diseases (Pathway Figure Optical Character Recognition, )
Study: PMC2674015
Link: https://pfocr.wikipathways.org/figures/PMC2674015__F2a.html
